MM127
Homo sapiens, Harmonizome dataset DepMap CRISPR Gene Dependency

Melanoma cell line (Cancer Dependency Map)

Link: https://depmap.org/portal/cell_line/ACH-001563
Set type: cell line
Association: gene-cell line associations by sensitivity of cell line to gene knockdown
Measurement: relative cell proliferation

Genes (340):
EDNRA, SEMA6D, PRMT3, PRKD3, MAGEC1, MAMLD1, SUFU, TRPC4AP, NR4A2, RALGPS2, ETS1, MAP3K1, NSD3, MSMO1, CYTIP, HSD17B7, FOXC2, EYA2, ARL4C, SPEN, CEP120, PRKCE, ZYX, IFNA17, MCTS1,
TM4SF1, INPP5A, FEM1C, NEXMIF, CYTH3, TAT, DOCK7, PLAA, SMARCAL1, SREBF2, CMPK2, WASL, ZNF736, HERC4, PDCD2L, OR52E6, RRAS, ELOVL1, PRR12, LPA, HYLS1, ARPP21, GRIN3A, PATE1, MYL11,
NAV2, PCDHB12, CREB1, KRTAP13-1, AIP, HIRIP3, GIGYF2, RIC8A, STK25, BCL9L, MAP2, TBX2, STIM2, RAD54L2, BRD9, OR5D14, OPRL1, WASHC4, LASP1, WASHC5, ACSM1, SPTLC2, ACTRT2, NRAS, OR5L2,
PRSS50, STK40, OR4A5, BCL6, DHX29, ARL2BP, GDF1, DHX57, ECEL1, KHDC1, DENND6B, IMPACT, KRTAP20-3, FDFT1, SENP2, TTC39C, C15orf40, GLYATL2, OTOS, PIH1D1, OR13D1, ATRX, FRG2B, MSN, VWA8,
SULT1B1, OR2T10, PRR22, CD5, EMP2, OR2L5, NSDHL, SLX4, IFT88, OR4A16, RPS6KA2, RGS21, B4GALNT2, ALPI, GPR17, HDDC3, TFF1, ZNF253, ZNF578, MPPED1, SERTAD2, SUN3, CLEC18A, SQLE, SPZ1,
FANCD2OS, ZBTB4, OR5AK2, OR2B2, COL5A3, BRAF, MYO5A, ARMH3, NCDN, EVA1A, GRB10, WASF1, FRG2C, SRRD, MDM4, AHSP, PPM1G, OR10G9, VCPIP1, LCE3E, OR4C6, SUSD4, GPR153, GALM, TPM4,
BCAR1, KCNK10, OR4L1, KRT19, WDR27, PRB2, DAXX, SEPTIN2, OR2M7, TBX15, ODF2, SLCO5A1, JUN, OR5AC2, FBXL8, MYL5, PDS5B, RNASE1, OR11H6, TEAD1, PYGL, FMN1, FARP1, AOC3, UBALD1,
SLC25A22, GPR12, FOXL1, DLG5, HDLBP, TULP4, COP1, GABRP, SAMD7, SHOC2, CLPTM1, STK11, DERL2, IHO1, ZCCHC2, MAPKAP1, OR8J3, CCDC69, PDIA3, G6PD, ATXN7L3, OR1A1, HSD3B1, PTPN12, TAGLN2,
ARHGAP18, TRMT44, UGT3A2, GFPT2, CDH13, ZEB2, SELENOP, TBC1D22B, TRNP1, OR2M4, FAM193B, OR5AP2, ZMPSTE24, DIDO1, C2orf78, BMPR1A, TRHR, MGRN1, SDSL, HSD3B2, SYNCRIP, SALL3, IFNA21, SPECC1L, IPO4,
PXN, RAB5B, OR2L2, IDO1, PAXIP1, SLC16A7, FKBP10, CEP350, MED12L, AKAP10, FAM153A, SANBR, KIF12, USP35, HMGXB3, TRIM52, GIN1, UNKL, LCE3D, KLHL20, CALN1, CD2BP2, ADNP, APC, TMEM64,
MED16, MS4A8, DSCC1, MAP2K7, TM4SF5, KRTAP5-5, C3orf38, PYM1, WAPL, SMARCD1, ADGRA1, TRIM7, CPNE7, GORASP1, SLFN5, AZIN1, PRG3, OR2B11, OR2M3, BRK1, BACH1, LIN37, NEDD9, ETAA1, TBC1D14,
OR51I2, SYT14, TRIO, DENND1A, VCL, SPATS2, ARHGEF12, ARPC2, APOL2, CLCA4, CNOT2, ZRANB2, TMEM229A, LUC7L2, XAGE5, MAST2, TPD52L2, KDM3A, HOXA7, ZSWIM6, KLK2, P2RX1, RALA, JMY, ZSCAN1,
ADAM11, ARTN, ANKRD13C, MED15, HBB, OTUD5, BCAR3, DPP9, MARK2, PCBP3, ARHGEF7, FUT5, RSAD2, HBS1L, TMEM278, TMEM144, CDK10, OR13C4, AUTS2, CLCC1, SLC7A5, ZNF541, OR9A2, NR3C2, ZNF644,
IQCF1, COX8C, UXS1, OR5B2, RSU1, FAM170A, CBX7, CWH43, CEP135, CCDC121, SCAF4, PIRT, PAPPA2, ILDR1, OR13C5
